Compound: WAY-386384
Species: Homo sapiens
Database: Probes & Drugs

Targets (4):
- CYP1A2 (cytochrome P450 family 1 subfamily A member 2): biochemical pActivity 4.5
- CYP2C19 (cytochrome P450 family 2 subfamily C member 19): biochemical pActivity 6.05
- CYP2D6 (cytochrome P450 family 2 subfamily D member 6 (gene/pseudogene)): biochemical pActivity 5.6
- CYP3A4 (cytochrome P450 family 3 subfamily A member 4): biochemical pActivity 5.6
